# X-linked cerebral adrenoleukodystrophy

Organism: Homo sapiens
Source: Orphanet rare diseases and associated genes

A progressive peroxisomal disease, characterized by endocrine dysfunction (adrenal failure and sometimes testicular insufficiency), progressive myelopathy and peripheral neuropathy, and leukodystrophy. Age of onset is highly variable, but often in the first decade.

Associated genes (1):
- ABCD1 (ATP binding cassette subfamily D member 1): disease-causing germline mutation(s), PMID:20301491

Identifier: ORPHA:139396
Parent terms: is a X-linked adrenoleukodystrophy; is a Rare syndromic intellectual disability without multiple congenital anomalies/dysmorphic syndrome
